Structure: vomeronasal organ mesenchyme
Species: Mus musculus
Database: Alliance of Genome Resources curated wild-type expression
Identifier: EMAPA:18445
Parent terms: is a nasal mesenchyme; part of vomeronasal organ
Aspect: anatomical structure

Genes expressed here (11):
- Inhba (inhibin beta-A): (TS20, RNA in situ) PMID:7821227
- Tgfb1 (transforming growth factor, beta 1): (TS21, RNA in situ) PMID:1723948
- Crym (crystallin, mu): (TS23, RNA in situ) PMID:21267068
- Epha3 (Eph receptor A3): (TS22, RNA in situ) PMID:24427155
- Msx1 (msh homeobox 1): (TS25, RNA in situ) PMID:1358591; (TS21, RNA in situ) PMID:1358591; 1 more
- Msx2 (msh homeobox 2): (TS23, RNA in situ) PMID:1358591; (TS25, RNA in situ) PMID:1358591; 1 more
- Odr4 (odr4 GPCR localization factor homolog): (TS23, RNA in situ) PMID:21267068
- Igsf10 (immunoglobulin superfamily, member 10): (TS20, RNA in situ) PMID:27137492
- Tgfb3 (transforming growth factor, beta 3): (TS21, RNA in situ) PMID:1723948
- Aldh1a2 (aldehyde dehydrogenase family 1, subfamily A2): (TS24, RNA in situ) PMID:11744377
- Dkk1 (dickkopf WNT signaling pathway inhibitor 1): (TS20, RNA in situ) PMID:20144607; (TS20, RNA in situ) PMID:25545010
